# MYO1H

Organism: Homo sapiens
Source: miEAA, miRTarBase mature

microRNAs (28):
- hsa-miR-1228-3p
- hsa-miR-2110
- hsa-miR-219b-3p
- hsa-miR-3144-5p
- hsa-miR-3150a-3p
- hsa-miR-3189-3p
- hsa-miR-3191-3p
- hsa-miR-329-3p
- hsa-miR-362-3p
- hsa-miR-3622a-3p
- hsa-miR-3622b-3p
- hsa-miR-4421
- hsa-miR-450a-2-3p
- hsa-miR-4652-5p
- hsa-miR-500a-3p
- hsa-miR-5699-3p
- hsa-miR-609
- hsa-miR-642a-3p
- hsa-miR-642b-3p
- hsa-miR-6730-3p
- hsa-miR-6748-3p
- hsa-miR-6763-5p
- hsa-miR-6804-3p
- hsa-miR-6804-5p
- hsa-miR-6810-5p
- hsa-miR-6813-3p
- hsa-miR-6857-5p
- hsa-miR-8485
